# hsa-miR-19a-3p

Organism: Homo sapiens
Source: Harmonizome dataset MiRTarBase microRNA Targets
Set type: microRNA
Association: target gene-microRNA associations from low-throughput or high-throughput microRNA targeting studies
Measurement: association by data aggregation

Genes (35):
- SOCS1 (suppressor of cytokine signaling 1)
- TMEM87A (transmembrane protein 87A)
- SMAD4 (SMAD family member 4)
- MECP2 (methyl-CpG binding protein 2)
- RAB14 (RAB14, member RAS oncogene family)
- MYCN (MYCN proto-oncogene, bHLH transcription factor)
- CUL5 (cullin 5)
- PRRC2C (proline rich coiled-coil 2C)
- NR4A2 (nuclear receptor subfamily 4 group A member 2)
- RAB13 (RAB13, member RAS oncogene family)
- TLR2 (toll like receptor 2)
- MTF2 (metal response element binding transcription factor 2)
- VPS4B (vacuolar protein sorting 4 homolog B)
- SUZ12 (SUZ12 polycomb repressive complex 2 subunit)
- WDFY3 (WD repeat and FYVE domain containing 3)
- HOXA5 (homeobox A5)
- GRK6 (G protein-coupled receptor kinase 6)
- CCND1 (cyclin D1)
- ARIH2 (ariadne RBR E3 ubiquitin protein ligase 2)
- RPS6KA5 (ribosomal protein S6 kinase A5)
- PRMT5 (protein arginine methyltransferase 5)
- PSAP (prosaposin)
- ATXN1 (ataxin 1)
- PTEN (phosphatase and tensin homolog)
- ERBB4 (erb-b2 receptor tyrosine kinase 4)
- ABCA1 (ATP binding cassette subfamily A member 1)
- DPYSL2 (dihydropyrimidinase like 2)
- KAT2B (lysine acetyltransferase 2B)
- MSMO1 (methylsterol monooxygenase 1)
- BCL2L11 (BCL2 like 11)
- ESR1 (estrogen receptor 1)
- RNF4 (ring finger protein 4)
- KDELR2 (KDEL endoplasmic reticulum protein retention receptor 2)
- BMPR2 (bone morphogenetic protein receptor type 2)
- TGFBR2 (transforming growth factor beta receptor 2)

Link: http://mirtarbase.mbc.nctu.edu.tw/php/detail.php?mirtid=MIRT001794
